# ZNF493 (zinc finger protein 493)

Organism: Homo sapiens
Source: ChEA3 tissue library, pancreas
Content: genes co-expressed with the factor in samples of this tissue

Co-expressed genes (300):
DPY19L2P2 RP11-308D16.2 C10orf71 ACADSB RP11-646I6.3 ZNF429 USP17L7 ZNF80 NEDD4 CNGB1 LRRC74B MED9 SLC47A2 ADH4 AGBL1 RP11-10O17.1 GOLGA8R GARRE1 GPR137C MYO5BP3 CFAP54 LECT2 KLHL33 CTCFL HLA-DQA1
ADGB CCDC30 GPR26 KIAA2012 RP11-638I8.1 ARHGAP28 ALG11 ZNF670-ZNF695 SLC2A5 ZC3H11D LINC02898 CYSLTR1 GRIN2B XKR4 POLR1HASP TOGARAM2 AC008132.13 CDH8 LPO RP11-74M13.4 B4GALNT2 CFAP92 FYB2 AC105342.1 USP17L2
VWA3B DNM1P51 MGAT4C EPS15P1 STK33 C10orf105 COL28A1 ERVW-1 RP5-1000K24.2 ANKRD20A19P MTRFR HTRA4 KCNV1 RP5-1063M23.3 ACSM2A ZNF470 KLRD1 NEGR1 INO80C FGF13 IGFL4 CAPS2 OR2A9P CCDC125 REDIC1
RGR GADL1 CYB5R4 KCNB1 AL023806.1 SLC14A2 KIR3DX1 MYO15A ZNF200 NTRK3 ZNF675 FAM169BP AKR1B15 CYB5R5 PCDHA4 SHC4 CSPG4P12 SBF1P1 LILRB5 MCF2L2 SLC1A6 TEX9 RP11-12A20.6 CCDC27 TTC7B
APOL4 KYNU USP6 RDH16 PHF2P2 TBX4 POU2AF1 PATE4 KLF8 SPATA31A7 CECR7 ZNF638 CHP2 ABCA9 ACSBG1 TPH2 ZNF562 RP11-484L7.2 DDHD1 PRDM7 ANKLE1 WDPCP SIGLEC8 AC008072.1 SHISA9
OR11A1 HLA-L SUCLG2P4 GALR1 DNAH11 RP11-307A17.2 C4BPB TTC34 HNRNPA1P54 CCSER1 ZNF788P RP11-9J18.1 OTOA C12orf60 ST8SIA5 OR7E94P BCRP2 RP11-402K9.1 ZNF426 DNM1P34 EFCAB12 HELB LRRTM4 SPMIP8 SPATA31E2P
TOR1AIP2 CACNB4 KIF6 RP11-536C10.21 SYNPO2L NOBOX SLC7A15P UTS2B SMAD2 SLC27A5 RP11-124L9.2 OLA1P3 NAV3 SFTPB WTIP GLIPR1L2 RP11-455G16.1 RP11-157L3.11 SLCO1A2 RP11-169L17.3 ZAN ZNF519 CLN8 PATE2 DELEC1
CDKL5 NOS2P3 AC009299.4 CPN2 DYNAP ROCK1P1 KATNAL2 LINC00680 REXO1L1P PPIP5K2 TAF1L RP11-395L14.13 C4orf36 CLN5 BX004987.1 ACSM5P1 DLGAP2 SLC22A25 RP11-726G1.1 ACSM2B MYORG SLC24A4 ZKSCAN3 PARP15 ZNF445
NPAP1P4 ABCA6 WDR89 TBC1D29P CFAP69 USP17L23 CT476828.20 ABCD1P2 ACBD7 MTO1 LRTM2 L2HGDH GOLGA2P11 RILPL2 C12orf76 RGSL1 DNAAF4 CES3 RP11-452D2.2 CICP11 FPGT-TNNI3K SULT1C5P ATXN3 ASB4 RP11-104C4.2
TMEM192 GYG2P1 ZNF91 GOLGA6L22 DNAJB8 RP1-274L7.4 GOLGA6L4 RP11-432M8.5 PXYLP1 SMG1P7 RYR3 CT476828.21 CT476828.5 SPATA31E1 SPATA31C1 SPATA31B1P TIGD1 DUX4L26 MOXD2P CYP4A11 POTEC SAG TCP10L3 LMAN1L PRDM5
DMBT1L1 AZGP1P1 MUC7 WHAMMP2 KIN AC005034.2 GSTO2 C1QTNF9 HYKK HERC2P4 ZNF19 FAM27E3 ADAM6 MYCLP2 FAM182B LILRB4 ZNF646P1 SPATA31A3 FAM221A CCL16 ZNF585A CKBP1 GSTM2 SPATA31D5P RP11-554D14.1
RNFT2 RP11-775L16.1 CA5A ALG9 TARM1 CMSS1 OTOG HTN1 OR9G3P ABCA13 SPEF2 PTCHD1 PLEKHD1 C2CD3 PLA2G2F CRYBB2P1 PCSK5 RPL23AP82 MOBP CHAT FTO SIAH3 KRT71 KCNG4 CCDC144NL
